Phenotype: increased pituitary gland apoptosis
Species: Mus musculus
Database: Mouse Genome Informatics, Mammalian Phenotype annotations of single-gene genotypes
Description: increase in the number of any cells of the pituitary gland undergoing programmed cell death
Identifier: MP:0013344
Synonyms: increased pituitary apoptosis
Parent terms: is a increased forebrain apoptosis; is a abnormal pituitary gland apoptosis

Genes whose perturbation gives this phenotype (1):
- Pou1f1 (POU domain, class 1, transcription factor 1): Pou1f1<dw>/Pou1f1<dw> PMID:16556738
